Marshall-Smith syndrome
Homo sapiens, GenCC gene-disease validity submissions

Identifier: MONDO:0011244

Genes (1):
- NFIX (nuclear factor I X): moderate (autosomal dominant, Ambry Genetics); definitive (autosomal dominant, ClinGen) PMID:17353270 PMID:20673863; definitive (autosomal dominant, Illumina) PMID:17353270 PMID:20673863; strong (autosomal dominant, Labcorp Genetics (formerly Invitae)) PMID:20673863 PMID:20949508; 3 more
